viable (part 21 of 28)
Candida albicans SC5314, Candida Genome Database phenotype annotations

The ability to grow under standard growth conditions. For S. cerevisiae, this means that visible colonies are formed from single cells on complete glucose medium (YPD) plates at 30 deg C under normal atmospheric conditions.

Identifier: APO:0000113
Parent terms: is a essentiality
Child terms with annotated genes: viable (caspofungin) (8); viable (L-lysine) (1); viable (fluconazole) (1); viable (adenine) (1)
Aspect: observable

Genes whose perturbation gives this phenotype, continued:
- RPC10: null, heterozygous diploid, large-scale survey PMID:17604452
- PCL2: null, haploid, large-scale survey, synthetic complete medium (SDC), 30 deg PMID:30377286; null, heterozygous diploid, large-scale survey PMID:17604452; null, homozygous diploid, systematic mutation set PMID:20543849
- KIN2: null, haploid, large-scale survey, synthetic complete medium (SDC), 30 deg PMID:30377286; repressible, homozygous diploid, large-scale survey, under repressive conditions PMID:34764269; null, homozygous diploid, systematic mutation set PMID:20543849; 1 more
- CAALFM_C503030WA: null, haploid, large-scale survey, synthetic complete medium (SDC), 30 deg PMID:30377286
- RIM20: repressible, homozygous diploid, large-scale survey, under repressive conditions PMID:34764269; null, heterozygous diploid, classical genetics PMID:10074081; null, haploid, large-scale survey, synthetic complete medium (SDC), 30 deg PMID:30377286; 3 more
- CAALFM_C404140WA: null, heterozygous diploid, large-scale survey PMID:17604452; null, haploid, large-scale survey, synthetic complete medium (SDC), 30 deg PMID:30377286
- HFD1: null, haploid, large-scale survey, synthetic complete medium (SDC), 30 deg PMID:30377286; null, heterozygous diploid, large-scale survey PMID:17604452; repressible, homozygous diploid, large-scale survey, under repressive conditions PMID:34764269
- ATG15: null, haploid, large-scale survey, synthetic complete medium (SDC), 30 deg PMID:30377286; null, homozygous diploid, systematic mutation set PMID:20543849; null, heterozygous diploid, large-scale survey PMID:17604452
- CAALFM_C504770WA: null, haploid, large-scale survey, synthetic complete medium (SDC), 30 deg PMID:30377286
- CAALFM_C307420WA (uncharacterized protein): repressible, homozygous diploid, large-scale survey, under repressive conditions PMID:34764269; null, haploid, large-scale survey, synthetic complete medium (SDC), 30 deg PMID:30377286
- CAALFM_C205870WA: null, haploid, large-scale survey, synthetic complete medium (SDC), 30 deg PMID:30377286
- CAALFM_C601330CA: null, haploid, large-scale survey, synthetic complete medium (SDC), 30 deg PMID:30377286
- SOU2: null, haploid, large-scale survey, synthetic complete medium (SDC), 30 deg PMID:30377286; null, heterozygous diploid, large-scale survey PMID:17604452
- ARP4: null, heterozygous diploid, large-scale survey PMID:17604452
- HST2: null, heterozygous diploid, large-scale survey PMID:17604452; null, haploid, large-scale survey, synthetic complete medium (SDC), 30 deg PMID:30377286; null, homozygous diploid, classical genetics PMID:19555456
- CAALFM_C604260CA: null, heterozygous diploid, large-scale survey PMID:17604452; null, haploid, large-scale survey, synthetic complete medium (SDC), 30 deg PMID:30377286; repressible, homozygous diploid, large-scale survey, under repressive conditions PMID:34764269
- GPD2: null, heterozygous diploid, large-scale survey PMID:17604452; null, haploid, large-scale survey, synthetic complete medium (SDC), 30 deg PMID:30377286; null, homozygous diploid, systematic mutation set PMID:20543849
- HHT1: null, homozygous diploid, classical genetics PMID:31398188; null, haploid, large-scale survey, synthetic complete medium (SDC), 30 deg PMID:30377286
- CAALFM_C404520WA: null, heterozygous diploid, large-scale survey PMID:17604452; null, haploid, large-scale survey, synthetic complete medium (SDC), 30 deg PMID:30377286
- CAALFM_CR01630CA: null, haploid, large-scale survey, synthetic complete medium (SDC), 30 deg PMID:30377286; null, heterozygous diploid, large-scale survey PMID:17604452
- MUP1: null, haploid, large-scale survey, synthetic complete medium (SDC), 30 deg PMID:30377286; null, heterozygous diploid, large-scale survey PMID:17604452; null, homozygous diploid, classical genetics PMID:21414038
- CAALFM_C400290CA (uncharacterized protein): null, homozygous diploid, systematic mutation set PMID:20543849; null, haploid, large-scale survey, synthetic complete medium (SDC), 30 deg PMID:30377286
- PPH21: null, heterozygous diploid, large-scale survey PMID:17604452; null, heterozygous diploid, classical genetics PMID:18708562; null, homozygous diploid, classical genetics PMID:40885126
- CAALFM_C300010CA: null, haploid, large-scale survey, synthetic complete medium (SDC), 30 deg PMID:30377286
- ISN1: null, haploid, large-scale survey, synthetic complete medium (SDC), 30 deg PMID:30377286; null, heterozygous diploid, large-scale survey PMID:17604452
- CAALFM_CR00880WA: null, haploid, large-scale survey, synthetic complete medium (SDC), 30 deg PMID:30377286
- BRF1: null, heterozygous diploid, large-scale survey PMID:17604452
- MNN21: null, haploid, large-scale survey, synthetic complete medium (SDC), 30 deg PMID:30377286; null, heterozygous diploid, large-scale survey PMID:17604452
- STP2: null, homozygous diploid, classical genetics PMID:16227594; null, haploid, large-scale survey, synthetic complete medium (SDC), 30 deg PMID:30377286; null, heterozygous diploid, classical genetics PMID:16227594
- YHB5: null, haploid, large-scale survey, synthetic complete medium (SDC), 30 deg PMID:30377286; null, homozygous diploid, systematic mutation set PMID:20543849
- THI4: null, haploid, large-scale survey, synthetic complete medium (SDC), 30 deg PMID:30377286; null, heterozygous diploid, large-scale survey PMID:17604452
- PMR1: null, heterozygous diploid, large-scale survey PMID:17604452; null, homozygous diploid, classical genetics PMID:15843378; null, homozygous diploid, classical genetics PMID:34289370
- CAALFM_C207530CA: repressible, homozygous diploid, large-scale survey, under repressive conditions PMID:34764269; null, haploid, large-scale survey, synthetic complete medium (SDC), 30 deg PMID:30377286
- PGA33: null, homozygous diploid, classical genetics PMID:18765290; repressible, homozygous diploid, large-scale survey, under repressive conditions PMID:34764269; null, haploid, large-scale survey, synthetic complete medium (SDC), 30 deg PMID:30377286
- CAALFM_CR01280CA: null, homozygous diploid, systematic mutation set PMID:20543849; null, heterozygous diploid, large-scale survey PMID:17604452; null, haploid, large-scale survey, synthetic complete medium (SDC), 30 deg PMID:30377286
- CAALFM_C703580CA: null, haploid, large-scale survey, synthetic complete medium (SDC), 30 deg PMID:30377286
- YPK1: null, homozygous diploid, classical genetics PMID:37561787; null, heterozygous diploid, large-scale survey PMID:17604452; repressible, homozygous diploid, large-scale survey, under repressive conditions PMID:34764269
- URA4 (dihydroorotase): null, haploid, large-scale survey, synthetic complete medium (SDC), 30 deg PMID:30377286; null, heterozygous diploid, large-scale survey PMID:17604452
- CWP419: null, homozygous diploid, classical genetics PMID:36121853; null, haploid, large-scale survey, synthetic complete medium (SDC), 30 deg PMID:30377286
- CAALFM_C209830CA: null, haploid, large-scale survey, synthetic complete medium (SDC), 30 deg PMID:30377286
- CDC46: null, heterozygous diploid, large-scale survey PMID:17604452
- HST7: null, heterozygous diploid, classical genetics PMID:8917572; null, heterozygous diploid, classical genetics PMID:8917571; null, homozygous diploid, classical genetics PMID:8917572; 9 more
- CAALFM_CR06500CA: null, homozygous diploid, systematic mutation set PMID:20543849; null, haploid, large-scale survey, synthetic complete medium (SDC), 30 deg PMID:30377286
- CAALFM_C703880CA: null, haploid, large-scale survey, synthetic complete medium (SDC), 30 deg PMID:30377286; null, homozygous diploid, classical genetics PMID:17645752; null, homozygous diploid, systematic mutation set PMID:14663094
- CAALFM_C107470CA: null, haploid, large-scale survey, synthetic complete medium (SDC), 30 deg PMID:30377286
- NIT3: null, heterozygous diploid, large-scale survey PMID:17604452; null, haploid, large-scale survey, synthetic complete medium (SDC), 30 deg PMID:30377286
- CAALFM_C404750WA: null, haploid, large-scale survey, synthetic complete medium (SDC), 30 deg PMID:30377286
- TRX1: null, homozygous diploid, classical genetics PMID:20679492; null, heterozygous diploid, large-scale survey PMID:17604452; null, haploid, large-scale survey, synthetic complete medium (SDC), 30 deg PMID:30377286
- CAALFM_C208630CA: null, haploid, large-scale survey, synthetic complete medium (SDC), 30 deg PMID:30377286; null, heterozygous diploid, large-scale survey PMID:17604452
- PMC1: null, heterozygous diploid, large-scale survey PMID:17604452; null, haploid, large-scale survey, synthetic complete medium (SDC), 30 deg PMID:30377286; null, homozygous diploid, classical genetics PMID:12753189
- NCP1: null, heterozygous diploid, large-scale survey PMID:17604452
- SYS3: null, heterozygous diploid, large-scale survey PMID:17604452; null, haploid, large-scale survey, synthetic complete medium (SDC), 30 deg PMID:30377286
- CAALFM_C114500CA: null, haploid, large-scale survey, synthetic complete medium (SDC), 30 deg PMID:30377286; null, heterozygous diploid, large-scale survey PMID:17604452
- MNT4: null, haploid, large-scale survey, synthetic complete medium (SDC), 30 deg PMID:30377286; null, homozygous diploid, classical genetics PMID:23886038; null, homozygous diploid, systematic mutation set PMID:20543849
- CAALFM_C113770CA: null, homozygous diploid, systematic mutation set PMID:20543849; null, heterozygous diploid, large-scale survey PMID:17604452; null, haploid, large-scale survey, synthetic complete medium (SDC), 30 deg PMID:30377286
- CAALFM_C304870WA: null, haploid, large-scale survey, synthetic complete medium (SDC), 30 deg PMID:30377286; repressible, homozygous diploid, large-scale survey, under repressive conditions PMID:34764269
- CAALFM_C503940CA: null, heterozygous diploid, large-scale survey PMID:17604452; null, haploid, large-scale survey, synthetic complete medium (SDC), 30 deg PMID:30377286
- CAALFM_C210120WA: null, heterozygous diploid, large-scale survey PMID:17604452
- NAT4: null, homozygous diploid, classical genetics PMID:19555456; null, haploid, large-scale survey, synthetic complete medium (SDC), 30 deg PMID:30377286
- CAALFM_C500120WA: null, haploid, large-scale survey, synthetic complete medium (SDC), 30 deg PMID:30377286
- TRP99: null, haploid, large-scale survey, synthetic complete medium (SDC), 30 deg PMID:30377286; null, heterozygous diploid, large-scale survey PMID:17604452
- CAALFM_C703270WA: null, haploid, large-scale survey, synthetic complete medium (SDC), 30 deg PMID:30377286
- TAF14: null, heterozygous diploid, large-scale survey PMID:17604452; null, homozygous diploid, classical genetics, no independent insertion mutants; possible pleiotropic effects in this mutant PMID:22359502; repressible, homozygous diploid, large-scale survey, under repressive conditions PMID:34764269; 2 more
- CAALFM_C201540WA: null, haploid, large-scale survey, synthetic complete medium (SDC), 30 deg PMID:30377286
- PHB2: null, haploid, large-scale survey, synthetic complete medium (SDC), 30 deg PMID:30377286; null, heterozygous diploid, large-scale survey PMID:17604452
- QCE1: null, homozygous diploid, classical genetics PMID:31239372; null, homozygous diploid, classical genetics PMID:38592962; repressible, homozygous diploid, large-scale survey, under repressive conditions PMID:34764269
- RPA190: null, heterozygous diploid, large-scale survey PMID:17604452
- INO80: null, homozygous diploid, classical genetics PMID:35713098; null, haploid, large-scale survey, synthetic complete medium (SDC), 30 deg PMID:30377286
- ERG4: null, haploid, large-scale survey, synthetic complete medium (SDC), 30 deg PMID:30377286; null, heterozygous diploid, large-scale survey PMID:17604452
- PRM9: null, homozygous diploid, systematic mutation set PMID:14663094; null, haploid, large-scale survey, synthetic complete medium (SDC), 30 deg PMID:30377286
- SRB1: null, heterozygous diploid, large-scale survey PMID:17604452
- ADH2: null, haploid, large-scale survey, synthetic complete medium (SDC), 30 deg PMID:30377286; repressible, homozygous diploid, large-scale survey, under repressive conditions PMID:34764269
- CAALFM_C604560WA (uncharacterized protein): null, heterozygous diploid, large-scale survey PMID:17604452; null, haploid, large-scale survey, synthetic complete medium (SDC), 30 deg PMID:30377286
- HAP5: repressible, homozygous diploid, large-scale survey, under repressive conditions PMID:34764269; null, haploid, large-scale survey, synthetic complete medium (SDC), 30 deg PMID:30377286; null, heterozygous diploid, classical genetics PMID:16215174; 4 more
- CAALFM_C501440CA: null, haploid, large-scale survey, synthetic complete medium (SDC), 30 deg PMID:30377286
- CAALFM_CR03540WA: null, haploid, large-scale survey, synthetic complete medium (SDC), 30 deg PMID:30377286
- CAALFM_C100920WA: null, haploid, large-scale survey, synthetic complete medium (SDC), 30 deg PMID:30377286; null, heterozygous diploid, large-scale survey PMID:17604452
- CAALFM_C401280CA: null, heterozygous diploid, large-scale survey PMID:17604452
- CAALFM_C700310CA: null, haploid, large-scale survey, synthetic complete medium (SDC), 30 deg PMID:30377286; null, heterozygous diploid, large-scale survey PMID:17604452
- THR4: null, heterozygous diploid, large-scale survey PMID:17604452; null, haploid, large-scale survey, synthetic complete medium (SDC), 30 deg PMID:30377286
- CAALFM_C202960CA (S-adenosylmethionine-dependent methyltransferase): null, haploid, large-scale survey, synthetic complete medium (SDC), 30 deg PMID:30377286; null, heterozygous diploid, large-scale survey PMID:17604452
- CEX1: null, heterozygous diploid, large-scale survey PMID:17604452
- CAALFM_C305950WA: repressible, homozygous diploid, large-scale survey, under repressive conditions PMID:34764269
- NSA2: null, heterozygous diploid, large-scale survey PMID:17604452
- CAALFM_C209980WA: repressible, homozygous diploid, large-scale survey, under repressive conditions PMID:34764269; null, haploid, large-scale survey, synthetic complete medium (SDC), 30 deg PMID:30377286
- CAALFM_C112530CA: null, homozygous diploid, systematic mutation set PMID:20543849; null, haploid, large-scale survey, synthetic complete medium (SDC), 30 deg PMID:30377286; null, heterozygous diploid, large-scale survey PMID:17604452
- PGA23 (Pga23p): null, homozygous diploid, classical genetics PMID:18765290; null, haploid, large-scale survey, synthetic complete medium (SDC), 30 deg PMID:30377286; null, heterozygous diploid, large-scale survey PMID:17604452
- ZCF22: null, homozygous diploid, systematic mutation set PMID:20543849; null, haploid, large-scale survey, synthetic complete medium (SDC), 30 deg PMID:30377286
- GLE1: null, heterozygous diploid, large-scale survey PMID:17604452
- PHO84: null, homozygous diploid, classical genetics PMID:28566496; null, haploid, large-scale survey, synthetic complete medium (SDC), 30 deg PMID:30377286
- ALK2: null, heterozygous diploid, large-scale survey PMID:17604452; null, haploid, large-scale survey, synthetic complete medium (SDC), 30 deg PMID:30377286
- SCS7: null, haploid, large-scale survey, synthetic complete medium (SDC), 30 deg PMID:30377286; null, heterozygous diploid, large-scale survey PMID:17604452
- CAALFM_C704260WA: null, haploid, large-scale survey, synthetic complete medium (SDC), 30 deg PMID:30377286
- ERG5: null, haploid, large-scale survey, synthetic complete medium (SDC), 30 deg PMID:30377286; null, homozygous diploid, systematic mutation set PMID:20543849; null, heterozygous diploid, large-scale survey PMID:17604452
- DOA4: null, homozygous diploid, systematic mutation set PMID:14663094; repressible, homozygous diploid, large-scale survey, under repressive conditions PMID:34764269; null, haploid, large-scale survey, synthetic complete medium (SDC), 30 deg PMID:30377286
- NPR2: null, homozygous diploid, systematic mutation set PMID:20543849; null, haploid, large-scale survey, synthetic complete medium (SDC), 30 deg PMID:30377286
- FRP3: null, heterozygous diploid, large-scale survey PMID:17604452; null, haploid, large-scale survey, synthetic complete medium (SDC), 30 deg PMID:30377286
- ALK6: null, heterozygous diploid, large-scale survey PMID:17604452; null, haploid, large-scale survey, synthetic complete medium (SDC), 30 deg PMID:30377286
- CDC12: null, heterozygous diploid, large-scale survey PMID:17604452
- YHM1: null, haploid, large-scale survey, synthetic complete medium (SDC), 30 deg PMID:30377286
- GZF3: null, homozygous diploid, systematic mutation set PMID:20543849; null, haploid, large-scale survey, synthetic complete medium (SDC), 30 deg PMID:30377286; null, heterozygous diploid, large-scale survey PMID:17604452
- CAALFM_C303160CA: null, haploid, large-scale survey, synthetic complete medium (SDC), 30 deg PMID:30377286
- IML3: repressible, homozygous diploid, large-scale survey, under repressive conditions PMID:34764269
- VPS70: null, haploid, large-scale survey, synthetic complete medium (SDC), 30 deg PMID:30377286
- KAR2: null, homozygous diploid, systematic mutation set PMID:20543849; null, heterozygous diploid, large-scale survey PMID:17604452
- CAALFM_CR10260WA: null, haploid, large-scale survey, synthetic complete medium (SDC), 30 deg PMID:30377286
- CAALFM_C203560CA: null, heterozygous diploid, large-scale survey PMID:17604452
- STU2: null, heterozygous diploid, large-scale survey PMID:17604452
- NAN1: null, heterozygous diploid, large-scale survey PMID:17604452
- GPX31: null, haploid, large-scale survey, synthetic complete medium (SDC), 30 deg PMID:30377286; null, heterozygous diploid, large-scale survey PMID:17604452
- CAALFM_C403860CA: null, haploid, large-scale survey, synthetic complete medium (SDC), 30 deg PMID:30377286
- MNN2 (Mnn2p): null, haploid, large-scale survey, synthetic complete medium (SDC), 30 deg PMID:30377286; null, heterozygous diploid, large-scale survey PMID:17604452; null, homozygous diploid, classical genetics PMID:16467465
- CAALFM_CR00910WA: null, haploid, large-scale survey, synthetic complete medium (SDC), 30 deg PMID:30377286
- C2_06610C_A: null, haploid, large-scale survey, synthetic complete medium (SDC), 30 deg PMID:30377286
- CAALFM_C107040CA: null, homozygous diploid, classical genetics PMID:22438810; null, haploid, large-scale survey, synthetic complete medium (SDC), 30 deg PMID:30377286
- CAALFM_C602290CA: null, haploid, large-scale survey, synthetic complete medium (SDC), 30 deg PMID:30377286; null, homozygous diploid, systematic mutation set PMID:20543849
- CAALFM_C106030CA: null, haploid, large-scale survey, synthetic complete medium (SDC), 30 deg PMID:30377286
- MNS1: null, haploid, large-scale survey, synthetic complete medium (SDC), 30 deg PMID:30377286; repressible, homozygous diploid, large-scale survey, under repressive conditions PMID:34764269; null, homozygous diploid, classical genetics PMID:17933909; 2 more
- MTQ2: null, heterozygous diploid, large-scale survey PMID:17604452
- HSE1: null, heterozygous diploid, large-scale survey PMID:17604452; null, haploid, large-scale survey, synthetic complete medium (SDC), 30 deg PMID:30377286; null, homozygous diploid, classical genetics PMID:20402797
- RTA4: null, heterozygous diploid, large-scale survey PMID:17604452; null, haploid, large-scale survey, synthetic complete medium (SDC), 30 deg PMID:30377286
- EGD1: null, heterozygous diploid, large-scale survey PMID:17604452; null, haploid, large-scale survey, synthetic complete medium (SDC), 30 deg PMID:30377286
- CAALFM_C210160WA: null, haploid, large-scale survey, synthetic complete medium (SDC), 30 deg PMID:30377286
- CAALFM_C204480WA: null, haploid, large-scale survey, synthetic complete medium (SDC), 30 deg PMID:30377286
- CAALFM_C603220WA: repressible, homozygous diploid, large-scale survey, under repressive conditions PMID:34764269
- CAALFM_C404870CA: null, haploid, large-scale survey, synthetic complete medium (SDC), 30 deg PMID:30377286; null, heterozygous diploid, large-scale survey PMID:17604452
- CAALFM_CR00750CA: null, haploid, large-scale survey, synthetic complete medium (SDC), 30 deg PMID:30377286; null, heterozygous diploid, large-scale survey PMID:17604452
- CAALFM_C401930CA: null, haploid, large-scale survey, synthetic complete medium (SDC), 30 deg PMID:30377286
- CAALFM_C102650WA: null, haploid, large-scale survey, synthetic complete medium (SDC), 30 deg PMID:30377286; repressible, homozygous diploid, large-scale survey, under repressive conditions PMID:34764269
- CAALFM_C604180WA: null, haploid, large-scale survey, synthetic complete medium (SDC), 30 deg PMID:30377286
- DAC1: null, homozygous diploid, systematic mutation set PMID:20543849; repressible, heterozygous diploid, large-scale survey, one allele is deleted and the other is placed under repressible Tet promoter PMID:14507372; null, haploid, large-scale survey, synthetic complete medium (SDC), 30 deg PMID:30377286; 2 more
- IFA4: null, haploid, large-scale survey, synthetic complete medium (SDC), 30 deg PMID:30377286
- ARG4: null, haploid, large-scale survey, synthetic complete medium (SDC), 30 deg PMID:30377286; unspecified, unknown ploidy, classical genetics PMID:8194754; null, heterozygous diploid, large-scale survey PMID:17604452; 3 more
- CAALFM_C207220WA: null, haploid, large-scale survey, synthetic complete medium (SDC), 30 deg PMID:30377286
- MTG1: null, heterozygous diploid, large-scale survey PMID:17604452
- CAALFM_C505000CA: null, haploid, large-scale survey, synthetic complete medium (SDC), 30 deg PMID:30377286; null, heterozygous diploid, large-scale survey PMID:17604452
- HGT20: null, haploid, large-scale survey, synthetic complete medium (SDC), 30 deg PMID:30377286; null, heterozygous diploid, large-scale survey PMID:17604452
- GIT2: null, heterozygous diploid, large-scale survey PMID:17604452; null, haploid, large-scale survey, synthetic complete medium (SDC), 30 deg PMID:30377286
- CAALFM_C504640CA (uncharacterized protein): null, heterozygous diploid, large-scale survey PMID:17604452
- AGP3: null, heterozygous diploid, large-scale survey PMID:17604452; null, haploid, large-scale survey, synthetic complete medium (SDC), 30 deg PMID:30377286
- YTM1: null, heterozygous diploid, classical genetics, heterozygous transposon insertion; null, heterozygous diploid, large-scale survey PMID:17604452
- CAALFM_C111900CA: null, haploid, large-scale survey, synthetic complete medium (SDC), 30 deg PMID:30377286
- CAALFM_C110230CA: null, haploid, large-scale survey, synthetic complete medium (SDC), 30 deg PMID:30377286; null, homozygous diploid, systematic mutation set PMID:14663094
- CAALFM_C302270WA: null, haploid, large-scale survey, synthetic complete medium (SDC), 30 deg PMID:30377286
- TIM8: null, haploid, large-scale survey, synthetic complete medium (SDC), 30 deg PMID:30377286; repressible, homozygous diploid, large-scale survey, under repressive conditions PMID:34764269
- CAALFM_C300840CA: null, haploid, large-scale survey, synthetic complete medium (SDC), 30 deg PMID:30377286
- RPD31: null, homozygous diploid, classical genetics PMID:19555456; null, heterozygous diploid, large-scale survey PMID:17604452; null, haploid, large-scale survey, synthetic complete medium (SDC), 30 deg PMID:30377286
- DAP2: null, heterozygous diploid, large-scale survey PMID:17604452; null, haploid, large-scale survey, synthetic complete medium (SDC), 30 deg PMID:30377286
- HGT2: null, haploid, large-scale survey, synthetic complete medium (SDC), 30 deg PMID:30377286
- HAP42: repressible, homozygous diploid, large-scale survey, under repressive conditions PMID:34764269; null, haploid, large-scale survey, synthetic complete medium (SDC), 30 deg PMID:30377286
- TIF35: null, heterozygous diploid, large-scale survey PMID:17604452
- PRO3 (pyrroline-5-carboxylate reductase): null, heterozygous diploid, large-scale survey PMID:17604452
- CAALFM_C205170WA: null, haploid, large-scale survey, synthetic complete medium (SDC), 30 deg PMID:30377286; null, heterozygous diploid, large-scale survey PMID:17604452
- CAALFM_C503960WA: null, haploid, large-scale survey, synthetic complete medium (SDC), 30 deg PMID:30377286; null, heterozygous diploid, large-scale survey PMID:17604452
- PRO2: null, haploid, large-scale survey, synthetic complete medium (SDC), 30 deg PMID:30377286; null, heterozygous diploid, large-scale survey PMID:17604452; repressible, homozygous diploid, large-scale survey, under repressive conditions PMID:34764269
- CAALFM_C300910WA: null, haploid, large-scale survey, synthetic complete medium (SDC), 30 deg PMID:30377286
- CAALFM_CR07140CA: repressible, homozygous diploid, large-scale survey, under repressive conditions PMID:34764269
- CAALFM_C402340WA (uncharacterized protein): null, haploid, large-scale survey, synthetic complete medium (SDC), 30 deg PMID:30377286
- RCY1: null, homozygous diploid, systematic mutation set PMID:20543849; null, heterozygous diploid, large-scale survey PMID:17604452
- IFD1: null, heterozygous diploid, large-scale survey PMID:17604452; null, haploid, large-scale survey, synthetic complete medium (SDC), 30 deg PMID:30377286
- CAALFM_C703410CA: null, haploid, large-scale survey, synthetic complete medium (SDC), 30 deg PMID:30377286
- PRA1: null, homozygous diploid, classical genetics PMID:18625733; null, haploid, large-scale survey, synthetic complete medium (SDC), 30 deg PMID:30377286; null, heterozygous diploid, large-scale survey PMID:17604452; 2 more
- CAALFM_C208180CA: repressible, homozygous diploid, large-scale survey, under repressive conditions PMID:34764269; null, heterozygous diploid, large-scale survey PMID:17604452
- CAALFM_C700230WA: null, haploid, large-scale survey, synthetic complete medium (SDC), 30 deg PMID:30377286
- CAALFM_C306040WA: null, haploid, large-scale survey, synthetic complete medium (SDC), 30 deg PMID:30377286
- ZCF31: null, haploid, large-scale survey, synthetic complete medium (SDC), 30 deg PMID:30377286; null, heterozygous diploid, large-scale survey PMID:17604452; null, homozygous diploid, classical genetics, insertion mutant, independent SN152 deletion mutant strain also tested PMID:22359502
- CAALFM_C202920WA: null, homozygous diploid, systematic mutation set PMID:20543849; null, haploid, large-scale survey, synthetic complete medium (SDC), 30 deg PMID:30377286
- CAALFM_CR09930WA: null, haploid, large-scale survey, synthetic complete medium (SDC), 30 deg PMID:30377286
- LYS14: null, haploid, large-scale survey, synthetic complete medium (SDC), 30 deg PMID:30377286; repressible, homozygous diploid, large-scale survey, under repressive conditions PMID:34764269; null, homozygous diploid, classical genetics PMID:22073120; 2 more
- IPP1 (inorganic diphosphatase): null, heterozygous diploid, large-scale survey PMID:17604452
- INO1: null, heterozygous diploid, large-scale survey PMID:17604452; null, homozygous diploid, classical genetics PMID:18268031; null, heterozygous diploid, classical genetics PMID:18268031
- PRE4: null, heterozygous diploid, large-scale survey PMID:17604452
- OYE23: null, haploid, large-scale survey, synthetic complete medium (SDC), 30 deg PMID:30377286
- CAALFM_C207640WA: null, haploid, large-scale survey, synthetic complete medium (SDC), 30 deg PMID:30377286; null, homozygous diploid, classical genetics PMID:25548150
- YGK3: null, haploid, large-scale survey, synthetic complete medium (SDC), 30 deg PMID:30377286; null, heterozygous diploid, large-scale survey PMID:17604452; null, homozygous diploid, classical genetics PMID:22427429; 1 more
- NEO1: null, homozygous diploid, systematic mutation set PMID:20543849; null, haploid, large-scale survey, synthetic complete medium (SDC), 30 deg PMID:30377286
- ATO1: null, haploid, large-scale survey, synthetic complete medium (SDC), 30 deg PMID:30377286; null, homozygous diploid, classical genetics PMID:40899833; null, heterozygous diploid, large-scale survey PMID:17604452
- ENT3: null, haploid, large-scale survey, synthetic complete medium (SDC), 30 deg PMID:30377286
- GBP2: null, haploid, large-scale survey, synthetic complete medium (SDC), 30 deg PMID:30377286
- CAALFM_C103440CA: null, haploid, large-scale survey, synthetic complete medium (SDC), 30 deg PMID:30377286; null, heterozygous diploid, large-scale survey PMID:17604452
- CAALFM_C402740WA: null, haploid, large-scale survey, synthetic complete medium (SDC), 30 deg PMID:30377286
- CAALFM_C201720CA: null, haploid, large-scale survey, synthetic complete medium (SDC), 30 deg PMID:30377286
- CAALFM_C602030CA: null, haploid, large-scale survey, synthetic complete medium (SDC), 30 deg PMID:30377286
- CAALFM_C109500WA (uncharacterized protein): null, haploid, large-scale survey, synthetic complete medium (SDC), 30 deg PMID:30377286
- DYN1: null, heterozygous diploid, large-scale survey PMID:17604452; null, homozygous diploid, classical genetics PMID:15590831; repressible, homozygous diploid, large-scale survey, under repressive conditions PMID:34764269
- CAALFM_C206770WA: null, haploid, large-scale survey, synthetic complete medium (SDC), 30 deg PMID:30377286
- MET18: null, haploid, large-scale survey, synthetic complete medium (SDC), 30 deg PMID:30377286
- CAALFM_C104820CA: null, haploid, large-scale survey, synthetic complete medium (SDC), 30 deg PMID:30377286
- CAALFM_C109780CA: null, homozygous diploid, systematic mutation set PMID:20543849; null, haploid, large-scale survey, synthetic complete medium (SDC), 30 deg PMID:30377286
- PRP42 (mRNA splicing protein): null, heterozygous diploid, large-scale survey PMID:17604452
- CAALFM_C306970WA: null, heterozygous diploid, large-scale survey PMID:17604452
- CAALFM_C306670CA: null, haploid, large-scale survey, synthetic complete medium (SDC), 30 deg PMID:30377286
- CAALFM_C103990WA: repressible, homozygous diploid, large-scale survey, under repressive conditions PMID:34764269; null, homozygous diploid, systematic mutation set PMID:20543849; null, haploid, large-scale survey, synthetic complete medium (SDC), 30 deg PMID:30377286; 1 more
- SEC63: null, heterozygous diploid, large-scale survey PMID:17604452
- OPY1: null, haploid, large-scale survey, synthetic complete medium (SDC), 30 deg PMID:30377286
- GCV2: null, heterozygous diploid, large-scale survey PMID:17604452; null, haploid, large-scale survey, synthetic complete medium (SDC), 30 deg PMID:30377286
- CAALFM_C602790CA: repressible, homozygous diploid, large-scale survey, under repressive conditions PMID:34764269; null, haploid, large-scale survey, synthetic complete medium (SDC), 30 deg PMID:30377286
